Transcription factor: GATA3 (GATA binding protein 3) (part 5 of 5)
Species: Homo sapiens
Database: TFLink, small- and large-scale evidence

Targets, continued:
SSBP4, SSC4D, SSC5D, SSH1, SSH2, SSH3, SSNA1, SSR1, SSR2, SSR3, SSR4, SSRP1, SST, SSTR1, SSTR5, SSU72, SSUH2, SSX2IP, ST13, ST14, ST18, ST20, ST3GAL1, ST3GAL2, ST3GAL3,
ST3GAL4, ST3GAL5, ST3GAL6, ST6GAL1, ST6GAL2, ST6GALNAC1, ST6GALNAC2, ST6GALNAC3, ST6GALNAC4, ST6GALNAC5, ST6GALNAC6, ST7, ST7L, ST8SIA1, ST8SIA2, ST8SIA3, ST8SIA4, ST8SIA6, STAB2, STAC, STAG1, STAG2, STAG3, STAM, STAM2,
STAMBP, STAMBPL1, STAP1, STAP2, STARD10, STARD13, STARD3, STARD3NL, STARD4, STARD5, STARD6, STARD7, STARD8, STARD9, STAT1, STAT2, STAT3, STAT4, STAT5A, STAT5B, STAT6, STAU1, STAU2, STBD1, STC1,
STC2, STEAP1, STEAP1B, STEAP2, STEAP3, STEAP4, STEEP1, STIL, STIM1, STIM2, STIMATE, STIMATE-MUSTN1, STING1, STIP1, STK10, STK11, STK11IP, STK16, STK17A, STK17B, STK24, STK25, STK26, STK3, STK32A,
STK32B, STK32C, STK33, STK35, STK36, STK38, STK38L, STK39, STK4, STK40, STKLD1, STMN1, STMN2, STMN3, STMND1, STMP1, STN1, STOM, STOML1, STOML2, STON1, STON2, STOX1, STOX2, STPG1,
STRA6, STRADA, STRADB, STRAP, STRBP, STRIP1, STRIP2, STRN, STRN3, STRN4, STS, STT3A, STT3B, STUB1, STUM, STX10, STX11, STX12, STX16, STX16-NPEPL1, STX17, STX18, STX19, STX1A, STX2,
STX3, STX4, STX5, STX6, STX7, STX8, STXBP1, STXBP2, STXBP3, STXBP4, STXBP5, STXBP5L, STYK1, STYX, STYXL1, SUB1, SUCLA2, SUCLG1, SUCLG2, SUCO, SUDS3, SUFU, SUGCT, SUGP1, SUGP2,
SUGT1, SULF1, SULF2, SULT1A1, SULT1A2, SULT1B1, SULT1C4, SULT1E1, SULT2A1, SULT2B1, SULT6B1, SUMF1, SUMF2, SUMO1, SUMO2, SUMO3, SUN1, SUN2, SUN3, SUOX, SUPT16H, SUPT20H, SUPT3H, SUPT4H1, SUPT5H,
SUPT6H, SUPT7L, SUPV3L1, SURF1, SURF2, SURF4, SURF6, SUSD1, SUSD2, SUSD3, SUSD4, SUSD6, SUV39H1, SUV39H2, SUZ12, SV2A, SV2B, SVBP, SVEP1, SVIL, SVIP, SVOP, SVOPL, SWAP70, SWI5,
SWSAP1, SWT1, SYAP1, SYBU, SYCE2, SYCE3, SYCN, SYCP2, SYCP2L, SYDE1, SYDE2, SYF2, SYK, SYMPK, SYN1, SYN2, SYNC, SYNCRIP, SYNDIG1, SYNE1, SYNE2, SYNE4, SYNGAP1, SYNGR1, SYNGR2,
SYNGR3, SYNGR4, SYNJ1, SYNJ2, SYNJ2BP, SYNJ2BP-COX16, SYNM, SYNPO, SYNPO2, SYNPO2L, SYNPR, SYNRG, SYP, SYPL1, SYPL2, SYS1, SYS1-DBNDD2, SYSRN, SYT1, SYT10, SYT11, SYT12, SYT14, SYT17, SYT2,
SYT3, SYT4, SYT5, SYT6, SYT7, SYT8, SYTL1, SYTL2, SYTL3, SYTL5, SYVN1, SZRD1, SZT2, TAAR6, TAB1, TAB2, TAB3, TACC1, TACC2, TACC3, TACO1, TACR1, TACR3, TADA1, TADA2B,
TADA3, TAF1, TAF10, TAF11, TAF12, TAF13, TAF15, TAF1A, TAF1B, TAF1C, TAF1D, TAF2, TAF3, TAF4, TAF4B, TAF5, TAF5L, TAF6, TAF6L, TAF7, TAF8, TAF9, TAFA1, TAFA2, TAFAZZIN,
TAGAP, TAGLN, TAGLN2, TAL1, TAL2, TALDO1, TAMALIN, TAMM41, TANC1, TANC2, TANGO2, TANGO6, TANK, TAOK1, TAOK2, TAOK3, TAP1, TAP2, TAPBPL, TAPT1, TARBP1, TARBP2, TARDBP, TARS1, TARS2,
TAS1R1, TAS2R1, TAS2R14, TAS2R41, TASOR, TASOR2, TASP1, TATDN1, TATDN2, TATDN3, TAX1BP1, TAX1BP3, TBATA, TBC1D1, TBC1D10A, TBC1D10B, TBC1D10C, TBC1D12, TBC1D13, TBC1D14, TBC1D15, TBC1D16, TBC1D17, TBC1D19, TBC1D2,
TBC1D20, TBC1D22A, TBC1D22B, TBC1D23, TBC1D24, TBC1D25, TBC1D28, TBC1D2B, TBC1D30, TBC1D31, TBC1D32, TBC1D4, TBC1D5, TBC1D7, TBC1D8, TBC1D8B, TBC1D9, TBC1D9B, TBCA, TBCB, TBCC, TBCCD1, TBCD, TBCE, TBCEL,
TBCK, TBK1, TBKBP1, TBL1X, TBL1XR1, TBL2, TBL3, TBP, TBPL1, TBR1, TBX1, TBX15, TBX18, TBX19, TBX2, TBX21, TBX3, TBX4, TBX6, TBXAS1, TC2N, TCAF1, TCAF2C, TCAIM, TCAP,
TCEA1, TCEA2, TCEAL1, TCEAL3, TCEAL4, TCEANC, TCEANC2, TCERG1, TCF12, TCF19, TCF24, TCF25, TCF3, TCF4, TCF7, TCF7L1, TCF7L2, TCFL5, TCHHL1, TCHP, TCIM, TCIRG1, TCL1A, TCL1B, TCN2,
TCOF1, TCP1, TCP11L1, TCP11L2, TCTA, TCTN1, TCTN2, TCTN3, TDG, TDH, TDP1, TDP2, TDRD10, TDRD12, TDRD15, TDRD3, TDRD5, TDRD7, TDRD9, TDRKH, TEAD1, TEAD2, TEAD3, TEAD4, TEC,
TECPR1, TECPR2, TECR, TECRL, TECTA, TEDC1, TEDC2, TEF, TEFM, TEK, TEKT2, TEKT3, TEKT4, TEKTIP1, TELO2, TEN1, TENM2, TENM3, TENM4, TENT2, TENT4A, TENT4B, TENT5A, TENT5B, TENT5C,
TEP1, TEPSIN, TERB2, TERF1, TERF2, TERF2IP, TERT, TES, TESC, TESK1, TESK2, TESMIN, TESPA1, TET1, TET2, TET3, TEX10, TEX13D, TEX14, TEX15, TEX19, TEX2, TEX22, TEX261, TEX264,
TEX30, TEX38, TEX47, TEX48, TEX55, TEX9, TFAM, TFAP2A, TFAP2B, TFAP2C, TFAP4, TFB1M, TFB2M, TFCP2, TFDP1, TFDP2, TFE3, TFEB, TFEC, TFF1, TFF2, TFF3, TFG, TFIP11, TFPI,
TFPI2, TFPT, TFRC, TG, TGDS, TGFA, TGFB1, TGFB1I1, TGFB2, TGFB3, TGFBI, TGFBR1, TGFBR2, TGFBR3, TGFBR3L, TGFBRAP1, TGIF1, TGIF2, TGIF2-RAB5IF, TGM1, TGM2, TGM4, TGM6, TGM7, TGOLN2,
TGS1, TH, THADA, THAP1, THAP10, THAP11, THAP12, THAP2, THAP3, THAP4, THAP5, THAP6, THAP7, THAP8, THAP9, THBD, THBS1, THBS2, THBS3, THBS4, THEM4, THEM5, THEM6, THEMIS, THG1L,
THNSL1, THNSL2, THOC1, THOC2, THOC3, THOC5, THOC6, THOC7, THOP1, THRA, THRAP3, THRB, THRSP, THSD1, THSD4, THSD7A, THSD7B, THSD8, THTPA, THUMPD1, THUMPD2, THUMPD3, THY1, THYN1, TIA1,
TIAL1, TIAM1, TIAM2, TICAM1, TICAM2, TICRR, TIE1, TIFA, TIGAR, TIGD1, TIGD2, TIGD3, TIGD4, TIGD5, TIGD6, TIGD7, TIGIT, TIMCC, TIMELESS, TIMM10, TIMM10B, TIMM13, TIMM17A, TIMM17B, TIMM21,
TIMM22, TIMM23, TIMM23B, TIMM29, TIMM44, TIMM50, TIMM8B, TIMM9, TIMMDC1, TIMP1, TIMP2, TINAG, TINAGL1, TINCR, TINF2, TIPARP, TIPE1, TIPE3, TIPIN, TIPRL, TIRAP, TJAP1, TJP1, TJP2, TJP3,
TK1, TK2, TKFC, TKT, TKTL1, TKTL2, TLCD1, TLCD2, TLCD3B, TLCD4, TLCD4-RWDD3, TLCD5, TLDC2, TLE1, TLE2, TLE3, TLE4, TLE5, TLE6, TLK1, TLK2, TLL2, TLN1, TLN2, TLNRD1,
TLR1, TLR10, TLR3, TLR4, TLR5, TLR6, TLR7, TLR9, TLX2, TLX3, TM2D1, TM2D2, TM2D3, TM4SF1, TM4SF18, TM4SF19, TM4SF4, TM4SF5, TM7SF2, TM7SF3, TM9SF1, TM9SF2, TM9SF3, TM9SF4, TMA16,
TMA7, TMBIM1, TMBIM4, TMBIM6, TMC1, TMC2, TMC3, TMC4, TMC5, TMC6, TMC7, TMC8, TMCC1, TMCC2, TMCC3, TMCO1, TMCO2, TMCO4, TMCO5A, TMCO6, TMED1, TMED10, TMED2, TMED3, TMED4,
TMED5, TMED6, TMED7, TMED8, TMED9, TMEFF1, TMEFF2, TMEM100, TMEM101, TMEM102, TMEM105, TMEM106A, TMEM106B, TMEM106C, TMEM107, TMEM108, TMEM109, TMEM11, TMEM114, TMEM115, TMEM116, TMEM117, TMEM120A, TMEM120B, TMEM121,
TMEM123, TMEM126A, TMEM126B, TMEM127, TMEM128, TMEM129, TMEM130, TMEM131, TMEM131L, TMEM132A, TMEM132B, TMEM132E, TMEM134, TMEM135, TMEM138, TMEM139, TMEM140, TMEM141, TMEM143, TMEM144, TMEM145, TMEM147, TMEM14A, TMEM14B, TMEM14C,
TMEM150A, TMEM150C, TMEM154, TMEM156, TMEM160, TMEM161A, TMEM161B, TMEM164, TMEM165, TMEM167A, TMEM167B, TMEM168, TMEM169, TMEM170A, TMEM170B, TMEM175, TMEM177, TMEM179B, TMEM18, TMEM181, TMEM182, TMEM183A, TMEM184A, TMEM184B, TMEM184C,
TMEM185B, TMEM186, TMEM187, TMEM192, TMEM198, TMEM200A, TMEM200B, TMEM201, TMEM203, TMEM205, TMEM208, TMEM209, TMEM210, TMEM212, TMEM214, TMEM216, TMEM217, TMEM218, TMEM219, TMEM221, TMEM222, TMEM223, TMEM229A, TMEM229B, TMEM230,
TMEM231, TMEM232, TMEM233, TMEM234, TMEM237, TMEM238, TMEM238L, TMEM239, TMEM242, TMEM243, TMEM244, TMEM245, TMEM248, TMEM25, TMEM250, TMEM253, TMEM254, TMEM256, TMEM256-PLSCR3, TMEM258, TMEM259, TMEM26, TMEM260, TMEM263, TMEM265,
TMEM266, TMEM267, TMEM268, TMEM269, TMEM272, TMEM273, TMEM31, TMEM33, TMEM35B, TMEM38A, TMEM38B, TMEM39A, TMEM39B, TMEM40, TMEM41A, TMEM41B, TMEM42, TMEM43, TMEM44, TMEM45A, TMEM45B, TMEM50B, TMEM51, TMEM52, TMEM52B,
TMEM53, TMEM54, TMEM59, TMEM60, TMEM62, TMEM63A, TMEM63B, TMEM64, TMEM65, TMEM67, TMEM68, TMEM69, TMEM70, TMEM71, TMEM72, TMEM74, TMEM74B, TMEM79, TMEM80, TMEM82, TMEM86A, TMEM87A, TMEM87B, TMEM8B, TMEM9,
TMEM91, TMEM92, TMEM94, TMEM97, TMEM9B, TMF1, TMIE, TMIGD2, TMIGD3, TMOD1, TMOD2, TMOD3, TMPO, TMPPE, TMPRSS11D, TMPRSS11E, TMPRSS11F, TMPRSS12, TMPRSS13, TMPRSS2, TMPRSS3, TMPRSS4, TMPRSS5, TMPRSS6, TMPRSS7,
TMPRSS9, TMSB10, TMSB15A, TMSB15B, TMSB4X, TMT1A, TMTC1, TMTC2, TMTC3, TMTC4, TMUB1, TMUB2, TMX1, TMX2, TMX3, TMX4, TNC, TNF, TNFAIP1, TNFAIP2, TNFAIP3, TNFAIP6, TNFAIP8, TNFRSF10A, TNFRSF10B,
TNFRSF10C, TNFRSF11B, TNFRSF12A, TNFRSF14, TNFRSF18, TNFRSF19, TNFRSF1A, TNFRSF21, TNFRSF4, TNFRSF8, TNFSF10, TNFSF12, TNFSF13, TNFSF13B, TNFSF14, TNFSF15, TNFSF18, TNFSF4, TNFSF8, TNFSF9, TNIK, TNIP1, TNIP2, TNIP3, TNK2,
TNKS, TNKS2, TNNC1, TNNC2, TNNI1, TNNI2, TNNI3K, TNNT1, TNNT2, TNPO1, TNPO2, TNPO3, TNRC18, TNRC6A, TNRC6B, TNRC6C, TNS1, TNS2, TNS3, TNS4, TOB1, TOB2, TOE1, TOGARAM1, TOGARAM2,
TOLLIP, TOM1, TOM1L1, TOM1L2, TOMM20, TOMM22, TOMM34, TOMM40, TOMM40L, TOMM5, TOMM6, TOMM7, TOMM70, TONSL, TOP1, TOP1MT, TOP2A, TOP2B, TOP3A, TOP3B, TOP6BL, TOPBP1, TOPORS, TOR1A, TOR1AIP1,
TOR1AIP2, TOR1B, TOR2A, TOR3A, TOR4A, TOX, TOX2, TOX3, TOX4, TP53, TP53AIP1, TP53BP1, TP53BP2, TP53I11, TP53I13, TP53I3, TP53INP1, TP53INP2, TP53RK, TP53TG5, TP63, TP73, TPBG, TPCN1, TPD52,
TPD52L1, TPD52L2, TPGS1, TPGS2, TPH2, TPI1, TPK1, TPM1, TPM2, TPM3, TPM4, TPMT, TPP1, TPP2, TPR, TPRA1, TPRG1, TPRG1L, TPRKB, TPRN, TPSAB1, TPSB2, TPSD1, TPSG1, TPST1,
TPST2, TPT1, TPTE, TPX2, TRA, TRA2A, TRA2B, TRABD, TRABD2A, TRABD2B, TRADD, TRAF1, TRAF2, TRAF3, TRAF3IP2, TRAF3IP3, TRAF4, TRAF5, TRAF6, TRAF7, TRAFD1, TRAIP, TRAJ1, TRAJ19, TRAJ2,
TRAJ20, TRAJ21, TRAJ22, TRAJ23, TRAJ24, TRAJ25, TRAJ26, TRAJ27, TRAJ28, TRAJ29, TRAJ3, TRAJ30, TRAJ32, TRAJ33, TRAJ38, TRAJ4, TRAJ40, TRAJ47, TRAJ49, TRAJ50, TRAJ52, TRAJ59, TRAJ6, TRAJ61, TRAJ7,
TRAK1, TRAK2, TRAM1, TRAM1L1, TRAM2, TRANK1, TRAP1, TRAPPC1, TRAPPC10, TRAPPC11, TRAPPC12, TRAPPC13, TRAPPC14, TRAPPC2, TRAPPC2B, TRAPPC2L, TRAPPC3, TRAPPC3L, TRAPPC4, TRAPPC5, TRAPPC6A, TRAPPC6B, TRAPPC8, TRAPPC9, TRAT1,
TRAV1-2, TRAV10, TRAV12-1, TRAV12-2, TRAV12-3, TRAV13-1, TRAV13-2, TRAV14DV4, TRAV17, TRAV18, TRAV19, TRAV25, TRAV26-2, TRAV30, TRAV36DV7, TRAV38-1, TRAV41, TRAV5, TRAV8-2, TRAV8-4, TRAV8-7, TRBJ1-1, TRBJ1-2, TRBJ1-4, TRBJ1-5,
TRBJ1-6, TRBJ2-1, TRBJ2-2, TRBJ2-2P, TRBJ2-3, TRBJ2-4, TRBJ2-5, TRBJ2-6, TRBJ2-7, TRBV10-3, TRBV11-3, TRBV12-3, TRBV12-4, TRBV12-5, TRBV13, TRBV18, TRBV27, TRBV30, TRBV5-4, TRBV5-5, TRBV6-4, TRBV6-6, TRBV6-7, TRBV6-8, TRBV7-2,
TRBV7-3, TRBV9, TRDC, TRDJ1, TRDJ3, TRDMT1, TRDN, TRDV1, TRDV3, TREML2, TRERF1, TREX1, TRGJP, TRGV1, TRGV10, TRGV11, TRGV9, TRHDE, TRIAP1, TRIB1, TRIB2, TRIB3, TRIL, TRIM11, TRIM13,
TRIM14, TRIM16, TRIM16L, TRIM2, TRIM21, TRIM22, TRIM23, TRIM24, TRIM25, TRIM26, TRIM27, TRIM28, TRIM29, TRIM3, TRIM31, TRIM32, TRIM33, TRIM34, TRIM35, TRIM36, TRIM37, TRIM38, TRIM39, TRIM4, TRIM41,
TRIM44, TRIM45, TRIM46, TRIM47, TRIM5, TRIM52, TRIM55, TRIM56, TRIM59, TRIM6, TRIM6-TRIM34, TRIM62, TRIM65, TRIM66, TRIM67, TRIM68, TRIM69, TRIM7, TRIM71, TRIM8, TRIM9, TRIML2, TRIO, TRIOBP, TRIP10,
TRIP11, TRIP12, TRIP13, TRIP4, TRIP6, TRIQK, TRIR, TRIT1, TRMO, TRMT1, TRMT10B, TRMT10C, TRMT11, TRMT112, TRMT13, TRMT1L, TRMT2A, TRMT44, TRMT5, TRMT6, TRMT61A, TRMT61B, TRMU, TRNAU1AP, TRNP1,
TRNT1, TROAP, TRPC1, TRPC3, TRPC4, TRPC4AP, TRPC5OS, TRPC7, TRPM1, TRPM2, TRPM3, TRPM4, TRPM6, TRPM7, TRPM8, TRPS1, TRPT1, TRPV2, TRPV3, TRPV6, TRRAP, TRUB1, TRUB2, TSACC, TSC1,
TSC2, TSC22D1, TSC22D2, TSC22D3, TSC22D4, TSEN15, TSEN2, TSEN34, TSEN54, TSFM, TSG101, TSGA10, TSHR, TSHZ1, TSHZ2, TSHZ3, TSKU, TSLIG1, TSLIG2, TSLIG3A, TSLIG3B, TSLIG3C, TSLP, TSN, TSNARE1,
TSNAX, TSNAX-DISC1, TSNAXIP1, TSPAN1, TSPAN10, TSPAN12, TSPAN13, TSPAN14, TSPAN15, TSPAN16, TSPAN17, TSPAN18, TSPAN19, TSPAN2, TSPAN3, TSPAN32, TSPAN4, TSPAN5, TSPAN6, TSPAN7, TSPAN8, TSPAN9, TSPEAR, TSPO2, TSPOAP1,
TSPYL1, TSPYL2, TSPYL4, TSPYL5, TSR1, TSR2, TSR3, TSSC4, TSSK3, TSSK4, TSSK6, TST, TSTD1, TSTD2, TSTD3P, TTBK2, TTC1, TTC12, TTC13, TTC14, TTC16, TTC17, TTC19, TTC21A, TTC21B,
TTC23, TTC23L, TTC24, TTC27, TTC28, TTC29, TTC3, TTC31, TTC32, TTC33, TTC38, TTC39A, TTC39B, TTC39C, TTC4, TTC5, TTC6, TTC7A, TTC7B, TTC8, TTC9, TTC9B, TTC9C, TTF1, TTF2,
TTI1, TTI2, TTK, TTL, TTLL1, TTLL11, TTLL12, TTLL13, TTLL4, TTLL5, TTLL6, TTLL7, TTLL9, TTPA, TTPAL, TTR, TTYH1, TTYH2, TTYH3, TUB, TUBA1A, TUBA1B, TUBA1C, TUBA3C, TUBA4A,
TUBA4B, TUBB, TUBB2A, TUBB2B, TUBB3, TUBB4B, TUBB8, TUBD1, TUBE1, TUBG1, TUBG2, TUBGCP2, TUBGCP3, TUBGCP4, TUBGCP5, TUBGCP6, TUFM, TUFT1, TULP1, TULP2, TULP3, TULP4, TUSC1, TUSC2, TUSC3,
TUT1, TUT4, TUT7, TVP23A, TVP23B, TWF1, TWF2, TWIST1, TWNK, TWSG1, TXK, TXLNA, TXLNB, TXLNG, TXN, TXN2, TXNDC11, TXNDC12, TXNDC15, TXNDC16, TXNDC17, TXNDC5, TXNDC9, TXNIP, TXNL1,
TXNL4A, TXNL4B, TXNRD1, TXNRD2, TXNRD3, TYK2, TYMP, TYMS, TYRO3, TYROBP, TYRP1, TYSND1, TYW1, TYW2, TYW3, TYW5, TZMP1, U2AF1L4, U2AF2, U2SURP, UACA, UAP1, UBA1, UBA2, UBA3,
UBA5, UBA52, UBA6, UBA7, UBAC1, UBAC2, UBALD1, UBALD2, UBAP1, UBAP1L, UBAP2, UBAP2L, UBASH3A, UBASH3B, UBB, UBC, UBD, UBE2A, UBE2B, UBE2C, UBE2D1, UBE2D2, UBE2D3, UBE2D4, UBE2E1,
UBE2E2, UBE2E3, UBE2F, UBE2F-SCLY, UBE2G1, UBE2G2, UBE2H, UBE2I, UBE2J1, UBE2J2, UBE2K, UBE2L3, UBE2L5, UBE2L6, UBE2M, UBE2N, UBE2O, UBE2Q1, UBE2Q2, UBE2R2, UBE2S, UBE2T, UBE2V1, UBE2V2, UBE2W,
UBE2Z, UBE3A, UBE3B, UBE3C, UBE3D, UBE4A, UBE4B, UBFD1, UBIAD1, UBL3, UBL4A, UBL5, UBL7, UBLCP1, UBN1, UBN2, UBOX5, UBP1, UBQLN1, UBQLN2, UBQLN4, UBR1, UBR2, UBR3, UBR4,
UBR5, UBR7, UBTD1, UBTD2, UBTF, UBXN1, UBXN10, UBXN11, UBXN2A, UBXN2B, UBXN4, UBXN6, UBXN7, UBXN8, UCHL1, UCHL3, UCHL5, UCK1, UCK2, UCKL1, UCN2, UCP2, UEVLD, UFC1, UFD1,
UFL1, UFM1, UFSP1, UFSP2, UGCG, UGDH, UGGT1, UGGT2, UGP2, UGT1A1, UGT1A10, UGT1A5, UGT1A6, UGT2A3, UGT2B10, UGT2B11, UGT2B15, UGT2B28, UGT2B4, UGT2B7, UHMK1, UHRF1, UHRF2, UIMC1, ULBP1,
ULBP2, ULBP3, ULK1, ULK2, ULK3, ULK4, UMAD1, UMODL1, UMPS, UNC119, UNC119B, UNC13B, UNC13C, UNC13D, UNC45A, UNC50, UNC5A, UNC5B, UNC5C, UNC79, UNC80, UNC93A, UNC93B1, UNG, UNK,
UNKL, UPF1, UPF2, UPF3A, UPF3B, UPK1A, UPK2, UPK3B, UPK3BL1, UPP1, UPP2, UPRT, UQCC1, UQCC2, UQCC3, UQCC4, UQCC5, UQCC6, UQCR10, UQCR11, UQCRB, UQCRC1, UQCRC2, UQCRFS1, UQCRH,
UQCRQ, URB1, URB2, URGCP, URGCP-MRPS24, URI1, URM1, UROD, UROS, USB1, USE1, USF1, USF2, USF3, USH1G, USH2A, USO1, USP1, USP10, USP11, USP12, USP13, USP14, USP15, USP16,
USP17L24, USP19, USP2, USP20, USP21, USP22, USP24, USP25, USP27X, USP28, USP3, USP30, USP31, USP32, USP33, USP34, USP35, USP36, USP37, USP38, USP39, USP4, USP40, USP41P, USP42,
USP43, USP44, USP45, USP46, USP47, USP48, USP49, USP5, USP53, USP54, USP6NL, USP7, USP8, USP9X, USPL1, UST, UTP11, UTP14A, UTP15, UTP18, UTP20, UTP23, UTP25, UTP3, UTP4,
UTP6, UTRN, UTS2, UTS2B, UVRAG, UVSSA, UXS1, UXT, VAC14, VAMP1, VAMP2, VAMP3, VAMP4, VAMP5, VAMP7, VAMP8, VANGL1, VANGL2, VAPA, VAPB, VARS1, VARS2, VASH1, VASH2, VASN,
VASP, VAT1, VAT1L, VAV1, VAV2, VAV3, VCAM1, VCAN, VCF1, VCL, VCP, VCPIP1, VCPKMT, VDAC1, VDAC2, VDAC3, VDR, VEGFA, VEGFB, VEGFC, VEGFD, VEPH1, VEZF1, VEZT, VGF,
VGLL1, VGLL3, VGLL4, VHL, VILL, VIM, VIP, VIPAS39, VIPR1, VIPR2, VIRMA, VIT, VKORC1, VKORC1L1, VLDLR, VMA12, VMA22, VMAC, VMO1, VMP1, VNN2, VNN3P, VOPP1, VPREB1, VPS11,
VPS13A, VPS13B, VPS13C, VPS13D, VPS16, VPS18, VPS25, VPS26A, VPS26B, VPS26C, VPS28, VPS29, VPS33A, VPS33B, VPS35, VPS35L, VPS36, VPS37A, VPS37B, VPS37C, VPS37D, VPS39, VPS41, VPS45, VPS4A,
VPS4B, VPS50, VPS51, VPS52, VPS53, VPS54, VPS72, VPS8, VPS9D1, VRK1, VRK2, VRK3, VRTN, VSIG1, VSIG10, VSIG10L, VSIR, VSNL1, VSTM2A, VSTM2L, VSX1, VTA1, VTCN1, VTI1A, VTI1B,
VTN, VWA1, VWA2, VWA3A, VWA3B, VWA5A, VWA5B2, VWA7, VWA8, VWC2L, VWDE, VWF, VXN, WAC, WAPL, WARS1, WARS2, WAS, WASF1, WASF2, WASHC2A, WASHC2C, WASHC3, WASHC4, WASHC5,
WASL, WBP1, WBP11, WBP1L, WBP2, WBP2NL, WBP4, WDCP, WDFY1, WDFY2, WDFY3, WDFY4, WDHD1, WDPCP, WDR1, WDR11, WDR12, WDR13, WDR17, WDR18, WDR19, WDR20, WDR24, WDR25, WDR26,
WDR27, WDR3, WDR31, WDR33, WDR35, WDR36, WDR37, WDR38, WDR4, WDR41, WDR43, WDR44, WDR45, WDR45B, WDR46, WDR47, WDR48, WDR5, WDR53, WDR54, WDR55, WDR59, WDR5B, WDR6, WDR62,
WDR7, WDR70, WDR73, WDR74, WDR75, WDR76, WDR77, WDR81, WDR82, WDR83, WDR83OS, WDR87, WDR88, WDR89, WDR90, WDR91, WDR93, WDSUB1, WDTC1, WEE1, WFDC10A, WFDC11, WFDC13, WFDC2, WFDC3,
WFIKKN2, WFS1, WHAMM, WHR1, WHRN, WIPF1, WIPF2, WIPF3, WIPI1, WIPI2, WIZ, WNK1, WNK4, WNT1, WNT10A, WNT10B, WNT11, WNT16, WNT2B, WNT3, WNT4, WNT5A, WNT5B, WNT7B, WNT9A,
WRAP53, WRAP73, WRN, WRNIP1, WSB1, WSB2, WSCD1, WT1, WTAP, WTIP, WWC1, WWC2, WWC3, WWOX, WWP1, WWP2, WWTR1, XAB2, XAF1, XAGE5, XBP1, XCR1, XDH, XIAP, XIRP1,
XIRP2, XKR3, XKR5, XKR7, XKR8, XKR9, XKRX, XPA, XPC, XPNPEP1, XPNPEP3, XPO1, XPO4, XPO5, XPO6, XPO7, XPOT, XPR1, XRCC1, XRCC2, XRCC3, XRCC4, XRCC5, XRCC6, XRN1,
XRN2, XRRA1, XTBD1, XXYLT1, XYLB, XYLT1, XYLT2, YAE1, YAF2, YAP1, YARS1, YARS2, YBEY, YBX1, YBX2, YBX3, YDJC, YEATS2, YEATS4, YES1, YIF1A, YIF1B, YIPF1, YIPF2, YIPF3,
YIPF4, YIPF5, YIPF6, YIPF7, YJU2, YJU2B, YKT6, YLPM1, YME1L1, YOD1, YPEL1, YPEL2, YPEL3, YPEL4, YPEL5, YRDC, YTHDC1, YTHDC2, YTHDF1, YTHDF2, YTHDF3, YWHAB, YWHAE, YWHAG, YWHAH,
YWHAQ, YWHAZ, YY1, YY1AP1, ZACN, ZAP70, ZAR1L, ZBBX, ZBED1, ZBED11, ZBED2, ZBED3, ZBED4, ZBED5, ZBED6, ZBED8, ZBED8L, ZBP1, ZBTB1, ZBTB10, ZBTB11, ZBTB12, ZBTB14, ZBTB16, ZBTB17,
ZBTB18, ZBTB2, ZBTB20, ZBTB21, ZBTB22, ZBTB24, ZBTB25, ZBTB26, ZBTB33, ZBTB34, ZBTB35, ZBTB37, ZBTB38, ZBTB39, ZBTB4, ZBTB40, ZBTB41, ZBTB42, ZBTB43, ZBTB45, ZBTB47, ZBTB48, ZBTB49, ZBTB5, ZBTB6,
ZBTB7A, ZBTB7B, ZBTB7C, ZBTB8A, ZBTB8B, ZBTB9, ZC2HC1A, ZC2HC1C, ZC3H10, ZC3H11A, ZC3H11D, ZC3H12A, ZC3H12B, ZC3H12C, ZC3H12D, ZC3H13, ZC3H14, ZC3H15, ZC3H18, ZC3H3, ZC3H4, ZC3H6, ZC3H7A, ZC3H7B, ZC3H8,
ZC3HAV1, ZC3HAV1L, ZC3HC1, ZC4H2, ZCCHC10, ZCCHC14, ZCCHC17, ZCCHC2, ZCCHC24, ZCCHC4, ZCCHC7, ZCCHC8, ZCCHC9, ZCRB1, ZCWPW1, ZCWPW2, ZDHHC1, ZDHHC12, ZDHHC13, ZDHHC14, ZDHHC15, ZDHHC16, ZDHHC17, ZDHHC18, ZDHHC2,
ZDHHC20, ZDHHC21, ZDHHC22, ZDHHC23, ZDHHC24, ZDHHC3, ZDHHC4, ZDHHC5, ZDHHC6, ZDHHC7, ZDHHC8, ZDHHC9, ZEB1, ZEB2, ZER1, ZFAND1, ZFAND2A, ZFAND2B, ZFAND3, ZFAND4, ZFAND5, ZFAND6, ZFAT, ZFC3H1, ZFHX2,
ZFHX3, ZFHX4, ZFP1, ZFP14, ZFP28, ZFP3, ZFP30, ZFP36, ZFP36L1, ZFP36L2, ZFP37, ZFP41, ZFP42, ZFP62, ZFP69, ZFP69B, ZFP82, ZFP90, ZFP91, ZFP91-CNTF, ZFPL1, ZFPM1, ZFPM2, ZFR, ZFTRAF1,
ZFX, ZFYVE1, ZFYVE16, ZFYVE19, ZFYVE21, ZFYVE26, ZFYVE27, ZFYVE28, ZFYVE9, ZG16, ZG16B, ZGPAT, ZGRF1, ZHX1, ZHX1-C8orf76, ZHX2, ZHX3, ZIC1, ZIC2, ZIC3, ZIC5, ZIM3, ZKSCAN1, ZKSCAN2, ZKSCAN3,
ZKSCAN4, ZKSCAN5, ZKSCAN8, ZMAT1, ZMAT2, ZMAT3, ZMAT4, ZMAT5, ZMIZ1, ZMIZ2, ZMPSTE24, ZMYM1, ZMYM2, ZMYM4, ZMYM5, ZMYM6, ZMYND10, ZMYND11, ZMYND12, ZMYND15, ZMYND19, ZMYND8, ZNF10, ZNF100, ZNF101,
ZNF106, ZNF107, ZNF112, ZNF114, ZNF117, ZNF12, ZNF121, ZNF133, ZNF134, ZNF135, ZNF136, ZNF138, ZNF14, ZNF140, ZNF141, ZNF142, ZNF143, ZNF146, ZNF148, ZNF155, ZNF16, ZNF160, ZNF165, ZNF169, ZNF17,
ZNF174, ZNF175, ZNF177, ZNF18, ZNF180, ZNF181, ZNF182, ZNF184, ZNF185, ZNF189, ZNF19, ZNF195, ZNF197, ZNF2, ZNF20, ZNF200, ZNF202, ZNF205, ZNF207, ZNF211, ZNF212, ZNF213, ZNF215, ZNF217, ZNF219,
ZNF22, ZNF221, ZNF222, ZNF223, ZNF224, ZNF225, ZNF226, ZNF227, ZNF229, ZNF23, ZNF230, ZNF232, ZNF233, ZNF234, ZNF235, ZNF236, ZNF239, ZNF24, ZNF248, ZNF25, ZNF250, ZNF251, ZNF253, ZNF254, ZNF256,
ZNF26, ZNF260, ZNF263, ZNF264, ZNF266, ZNF267, ZNF268, ZNF273, ZNF274, ZNF275, ZNF276, ZNF277, ZNF28, ZNF280A, ZNF280B, ZNF280C, ZNF280D, ZNF281, ZNF282, ZNF283, ZNF284, ZNF286A, ZNF286B, ZNF287, ZNF292,
ZNF296, ZNF3, ZNF30, ZNF300, ZNF302, ZNF304, ZNF311, ZNF316, ZNF317, ZNF318, ZNF319, ZNF32, ZNF320, ZNF321P, ZNF322, ZNF324, ZNF324B, ZNF326, ZNF329, ZNF331, ZNF333, ZNF334, ZNF335, ZNF337, ZNF33A,
ZNF33B, ZNF34, ZNF341, ZNF343, ZNF345, ZNF346, ZNF35, ZNF350, ZNF354A, ZNF354B, ZNF354C, ZNF358, ZNF362, ZNF365, ZNF366, ZNF367, ZNF37A, ZNF382, ZNF383, ZNF384, ZNF385A, ZNF385B, ZNF391, ZNF394, ZNF395,
ZNF396, ZNF397, ZNF398, ZNF407, ZNF408, ZNF41, ZNF410, ZNF414, ZNF415, ZNF416, ZNF417, ZNF419, ZNF420, ZNF423, ZNF425, ZNF426, ZNF428, ZNF429, ZNF43, ZNF430, ZNF431, ZNF432, ZNF433, ZNF436, ZNF438,
ZNF439, ZNF44, ZNF440, ZNF441, ZNF442, ZNF443, ZNF444, ZNF445, ZNF446, ZNF45, ZNF451, ZNF460, ZNF461, ZNF462, ZNF468, ZNF470, ZNF473, ZNF474, ZNF48, ZNF480, ZNF484, ZNF485, ZNF486, ZNF487, ZNF488,
ZNF490, ZNF491, ZNF496, ZNF497, ZNF500, ZNF502, ZNF503, ZNF506, ZNF507, ZNF510, ZNF511, ZNF511-PRAP1, ZNF512, ZNF512B, ZNF513, ZNF514, ZNF516, ZNF517, ZNF518A, ZNF519, ZNF521, ZNF524, ZNF525, ZNF526, ZNF527,
ZNF528, ZNF529, ZNF530, ZNF532, ZNF536, ZNF540, ZNF541, ZNF543, ZNF544, ZNF546, ZNF547, ZNF548, ZNF549, ZNF550, ZNF551, ZNF552, ZNF554, ZNF555, ZNF556, ZNF557, ZNF558, ZNF559, ZNF561, ZNF562, ZNF563,
ZNF564, ZNF565, ZNF566, ZNF567, ZNF568, ZNF569, ZNF57, ZNF570, ZNF571, ZNF572, ZNF573, ZNF574, ZNF575, ZNF576, ZNF578, ZNF579, ZNF580, ZNF581, ZNF582, ZNF583, ZNF584, ZNF585A, ZNF585B, ZNF586, ZNF587B,
ZNF589, ZNF592, ZNF593, ZNF594, ZNF598, ZNF599, ZNF605, ZNF606, ZNF607, ZNF608, ZNF609, ZNF610, ZNF611, ZNF613, ZNF614, ZNF615, ZNF616, ZNF620, ZNF621, ZNF622, ZNF623, ZNF624, ZNF625, ZNF625-ZNF20, ZNF626,
ZNF627, ZNF628, ZNF629, ZNF630, ZNF638, ZNF639, ZNF641, ZNF644, ZNF646, ZNF649, ZNF652, ZNF653, ZNF654, ZNF655, ZNF66, ZNF664, ZNF665, ZNF668, ZNF669, ZNF670, ZNF670-ZNF695, ZNF671, ZNF672, ZNF674, ZNF675,
ZNF678, ZNF680, ZNF681, ZNF682, ZNF683, ZNF684, ZNF687, ZNF688, ZNF689, ZNF691, ZNF692, ZNF695, ZNF696, ZNF697, ZNF699, ZNF7, ZNF70, ZNF700, ZNF701, ZNF703, ZNF704, ZNF705A, ZNF706, ZNF707, ZNF708,
ZNF709, ZNF71, ZNF710, ZNF713, ZNF714, ZNF716, ZNF717, ZNF718, ZNF721, ZNF724, ZNF726, ZNF728, ZNF729, ZNF730, ZNF736, ZNF737, ZNF738, ZNF74, ZNF740, ZNF746, ZNF747, ZNF749, ZNF750, ZNF75A, ZNF75D,
ZNF76, ZNF761, ZNF763, ZNF764, ZNF765, ZNF766, ZNF768, ZNF77, ZNF770, ZNF771, ZNF772, ZNF773, ZNF774, ZNF775, ZNF776, ZNF778, ZNF780A, ZNF780B, ZNF781, ZNF782, ZNF783, ZNF784, ZNF785, ZNF786, ZNF787,
ZNF788P, ZNF789, ZNF79, ZNF790, ZNF791, ZNF792, ZNF793, ZNF799, ZNF8, ZNF800, ZNF805, ZNF808, ZNF81, ZNF813, ZNF814, ZNF816, ZNF821, ZNF823, ZNF827, ZNF829, ZNF83, ZNF830, ZNF831, ZNF836, ZNF837,
ZNF839, ZNF84, ZNF841, ZNF843, ZNF844, ZNF845, ZNF846, ZNF85, ZNF850, ZNF852, ZNF853, ZNF860, ZNF862, ZNF865, ZNF875, ZNF878, ZNF880, ZNF891, ZNF91, ZNF92, ZNF93, ZNF99, ZNFX1, ZNG1A, ZNG1B,
ZNG1C, ZNG1E, ZNHIT1, ZNHIT2, ZNHIT3, ZNHIT6, ZNRD2, ZNRF1, ZNRF2, ZNRF3, ZP1, ZP2, ZPBP2, ZPLD1, ZPR1, ZRANB2, ZRANB3, ZRSR2, ZSCAN10, ZSCAN12, ZSCAN16, ZSCAN18, ZSCAN2, ZSCAN20, ZSCAN21,
ZSCAN22, ZSCAN23, ZSCAN25, ZSCAN26, ZSCAN30, ZSCAN31, ZSCAN32, ZSCAN5C, ZSCAN9, ZSWIM1, ZSWIM3, ZSWIM4, ZSWIM5, ZSWIM6, ZSWIM7, ZSWIM8, ZUP1, ZW10, ZWILCH, ZWINT, ZXDC, ZYG11A, ZYG11B, ZYX, ZZEF1,
ZZZ3
